# PMC7616986-EMS181817-supplement-Supplemenatry_tables.pdf-287-ZNF480_ZNF480

Organism: Homo sapiens
Source: Harmonizome dataset Rummagene Transcription Factor Associations 2026
Set type: transcription factor
Association: gene-transcription factor associations from automated text-mining of biomedical literature
Measurement: association by text-mining

Genes (21):
- ST3GAL5 (ST3 beta-galactoside alpha-2,3-sialyltransferase 5)
- FBXW10 (F-box and WD repeat domain containing 10)
- CCDC154 (coiled-coil domain containing 154)
- UGT1A1 (UDP glucuronosyltransferase family 1 member A1)
- CGNL1 (cingulin like 1)
- WASHC1 (WASH complex subunit 1)
- SLAMF7 (SLAM family member 7)
- TBX19 (T-box transcription factor 19)
- PICK1 (protein interacting with PRKCA 1)
- SHISA5 (shisa family member 5)
- ITLN2 (intelectin 2)
- MRAP2 (melanocortin 2 receptor accessory protein 2)
- PMEL (premelanosome protein)
- IL33R (interleukin 33 receptor)
- RGS12 (regulator of G protein signaling 12)
- UNC79 (unc-79 subunit of NALCN channel complex)
- CLSTN3 (calsyntenin 3)
- PCDHB11 (protocadherin beta 11)
- KIF17 (kinesin family member 17)
- RB1 (RB transcriptional corepressor 1)
- SLC71A2 (solute carrier family 71 member 2)

Study: PMC7616986
